Organism: Homo sapiens
Source: Harmonizome dataset DisGeNET Gene-Phenotype Associations
Set type: phenotype
Association: gene-phenotype associations curated from genetic association studies
Measurement: genetic association by data aggregation from genome-wide association and other genetic association studies

Genes (106):
- PLAT (plasminogen activator, tissue type)
- AVP (arginine vasopressin)
- SPARC (secreted protein acidic and cysteine rich)
- PIK3C2A (phosphatidylinositol-4-phosphate 3-kinase catalytic subunit type 2 alpha)
- STS (steroid sulfatase)
- CAPN3 (calpain 3)
- CXCL8 (C-X-C motif chemokine ligand 8)
- LEP (leptin)
- ZC4H2 (zinc finger C4H2-type containing)
- FHL1 (four and a half LIM domains 1)
- NDUFS4 (NADH:ubiquinone oxidoreductase subunit S4)
- SPNS1 (SPNS lysolipid transporter 1, lysophospholipid)
- HLA-B (major histocompatibility complex, class I, B)
- DIS3L2 (DIS3 like 3'-5' exoribonuclease 2)
- LMX1B (LIM homeobox transcription factor 1 beta)
- MIF (macrophage migration inhibitory factor)
- CCL2 (C-C motif chemokine ligand 2)
- HGD (homogentisate 1,2-dioxygenase)
- TSPO (translocator protein)
- CSF1R (colony stimulating factor 1 receptor)
- GDF5 (growth differentiation factor 5)
- SLC20A2 (solute carrier family 20 member 2)
- MMP1 (matrix metallopeptidase 1)
- TNFRSF1A (TNF receptor superfamily member 1A)
- BEST1 (bestrophin 1)
- TNF (tumor necrosis factor)
- ACE (angiotensin I converting enzyme)
- LAMC2 (laminin subunit gamma 2)
- MOCOS (molybdenum cofactor sulfurase)
- CCN1 (cellular communication network factor 1)
- LMNA (lamin A/C)
- TMEM94 (transmembrane protein 94)
- IL1RN (interleukin 1 receptor antagonist)
- PALLD (palladin, cytoskeletal associated protein)
- EMD (emerin)
- SYNE1 (spectrin repeat containing nuclear envelope protein 1)
- HLA-C (major histocompatibility complex, class I, C)
- CD6 (CD6 molecule)
- AMH (anti-Mullerian hormone)
- KRAS (KRas proto-oncogene, GTPase)
- CSF2 (colony stimulating factor 2)
- VCP (valosin containing protein)
- CSF1 (colony stimulating factor 1)
- NF2 (NF2, moesin-ezrin-radixin like (MERLIN) tumor suppressor)
- SPTLC1 (serine palmitoyltransferase long chain base subunit 1)
- ATP7B (ATPase copper transporting beta)
- ACR (acrosin)
- SMCP (sperm mitochondria associated cysteine rich protein)
- OGN (osteoglycin)
- IL4 (interleukin 4)
- RGS6 (regulator of G protein signaling 6)
- BRCA1 (BRCA1 DNA repair associated)
- GLA (galactosidase alpha)
- CD38 (CD38 molecule)
- MESP2 (mesoderm posterior bHLH transcription factor 2)
- SMAD4 (SMAD family member 4)
- CFI (complement factor I)
- HP (haptoglobin)
- LRP5 (LDL receptor related protein 5)
- CDKN2A (cyclin dependent kinase inhibitor 2A)
- PRKCSH (PRKCSH beta subunit of glucosidase II)
- SOX5 (SRY-box transcription factor 5)
- TP53 (tumor protein p53)
- CREB3L1 (cAMP responsive element binding protein 3 like 1)
- AR (androgen receptor)
- SPINK1 (serine peptidase inhibitor Kazal type 1)
- SMS (spermine synthase)
- ZNF35 (zinc finger protein 35)
- SUFU (SUFU negative regulator of hedgehog signaling)
- SYNE2 (spectrin repeat containing nuclear envelope protein 2)
- TRAPPC9 (trafficking protein particle complex subunit 9)
- FLI1 (Fli-1 proto-oncogene, ETS transcription factor)
- DCC (DCC netrin 1 receptor)
- NARS1 (asparaginyl-tRNA synthetase 1)
- RASA1 (RAS p21 protein activator 1)
- DLL3 (delta like canonical Notch ligand 3)
- DEF6 (DEF6 guanine nucleotide exchange factor)
- TP63 (tumor protein p63)
- IL6 (interleukin 6)
- HMGB1 (high mobility group box 1)
- TCIRG1 (T cell immune regulator 1, ATPase H+ transporting V0 subunit a3)
- SMARCB1 (SWI/SNF related BAF chromatin remodeling complex subunit B1)
- MPO (myeloperoxidase)
- CD74 (CD74 molecule)
- SEC63 (SEC63 protein translocation regulator)
- ESR1 (estrogen receptor 1)
- VANGL1 (VANGL planar cell polarity protein 1)
- CALCA (calcitonin related polypeptide alpha)
- IL1B (interleukin 1 beta)
- MOS (MOS proto-oncogene, serine/threonine kinase)
- CRP (C-reactive protein)
- CD46 (CD46 molecule)
- CFH (complement factor H)
- DMD (dystrophin)
- BRCA2 (BRCA2 DNA repair associated)
- DPEP1 (dipeptidase 1)
- IL10 (interleukin 10)
- PALB2 (partner and localizer of BRCA2)
- TMEM43 (transmembrane protein 43)
- PDGFB (platelet derived growth factor subunit B)
- CLCN7 (Cl-/H+ antiporter 7)
- HTR2A (5-hydroxytryptamine receptor 2A)
- MCF2L2 (MCF.2 cell line derived transforming sequence-like 2)
- FTH1 (ferritin heavy chain 1)
- PLEKHM1 (pleckstrin homology and RUN domain containing M1)
- CNTN3 (contactin 3)

Set: Back Pain
An unpleasant sensation characterized by physical discomfort (such as pricking, throbbing, or aching) localized to the back. (Human Phenotype Ontology, HP_0003418)
Link: https://www.disgenet.org/browser/0/1/0/C0740363
